Organism: Homo sapiens
Source: Harmonizome dataset MotifMap Predicted Transcription Factor Targets
Set type: transcription factor
Association: target gene-transcription factor associations predicted using known transcription factor binding site motifs
Measurement: association by computational motif search

Genes (104):
- ABHD14B (abhydrolase domain containing 14B)
- ACAP3 (ArfGAP with coiled-coil, ankyrin repeat and PH domains 3)
- ALCAM (activated leukocyte cell adhesion molecule)
- AOPEP (aminopeptidase O (putative))
- ARHGAP42 (Rho GTPase activating protein 42)
- ASB4 (ankyrin repeat and SOCS box containing 4)
- ATP2A2 (ATPase sarcoplasmic/endoplasmic reticulum Ca2+ transporting 2)
- ATPAF2 (ATP synthase mitochondrial F1 complex assembly factor 2)
- BABAM2 (BRISC and BRCA1 A complex member 2)
- BACH1 (BTB domain and CNC homolog 1)
- BANK1 (B cell scaffold protein with ankyrin repeats 1)
- BARD1 (BRCA1 associated RING domain 1)
- BCL11A (BCL11 transcription factor A)
- C19orf67 (chromosome 19 open reading frame 67)
- CBFA2T2 (CBFA2/RUNX1 partner transcriptional co-repressor 2)
- CNTN1 (contactin 1)
- COL1A2 (collagen type I alpha 2 chain)
- DLL4 (delta like canonical Notch ligand 4)
- DPP10 (dipeptidyl peptidase like 10)
- DRD1 (dopamine receptor D1)
- EFCAB11 (EF-hand calcium binding domain 11)
- EIF3H (eukaryotic translation initiation factor 3 subunit H)
- ELAVL4 (ELAV like RNA binding protein 4)
- FAM78B (family with sequence similarity 78 member B)
- FBXL7 (F-box and leucine rich repeat protein 7)
- FGF1 (fibroblast growth factor 1)
- FHIP2A (FHF complex subunit HOOK interacting protein 2A)
- FOXN3-AS1 (FOXN3 antisense RNA 1)
- GABARAPL2 (GABA type A receptor associated protein like 2)
- GALNT17 (polypeptide N-acetylgalactosaminyltransferase 17)
- GAP43 (growth associated protein 43)
- HIVEP3 (HIVEP zinc finger 3)
- HSD11B1 (hydroxysteroid 11-beta dehydrogenase 1)
- HTR7 (5-hydroxytryptamine receptor 7)
- IL5RA (interleukin 5 receptor subunit alpha)
- IRF2BP1 (interferon regulatory factor 2 binding protein 1)
- ITPRID1 (ITPR interacting domain containing 1)
- KCNK2 (potassium two pore domain channel subfamily K member 2)
- KIRREL2 (kirre like nephrin family adhesion molecule 2)
- LIMCH1 (LIM and calponin homology domains 1)
- LINC00469 (long independently transcribed non-coding RNA 469)
- LINC00911 (long independently transcribed non-coding RNA 911)
- LINC02898 (long independently transcribed non-coding RNA 2898)
- LMO3 (LIM domain only 3)
- LOC340107
- LOC400927
- LOC401463
- MARK1 (microtubule affinity regulating kinase 1)
- MBNL2 (muscleblind like splicing regulator 2)
- MEX3A (mex-3 RNA binding family member A)
- MGC34796 (sepiapterin reductase (7,8-dihydrobiopterin:NADP+ oxidoreductase) pseudogene)
- MIR1258 (microRNA 1258)
- MIR18B (microRNA 18b)
- MIR3120 (microRNA 3120)
- MIR3123 (microRNA 3123)
- MIR384 (microRNA 384)
- MIR4493 (microRNA 4493)
- MISFA (mitochondrial sheath formation associated)
- MRPL58 (mitochondrial ribosomal protein L58)
- MYL2 (myosin light chain 2)
- MYL4 (myosin light chain 4)
- NAV3 (neuron navigator 3)
- NMI (N-myc and STAT interactor)
- NOX4 (NADPH oxidase 4)
- NPPC (natriuretic peptide C)
- NPR2 (natriuretic peptide receptor 2)
- NR5A2 (nuclear receptor subfamily 5 group A member 2)
- NXPH4 (neurexophilin 4)
- PABPC5 (poly(A) binding protein cytoplasmic 5)
- PLCL2 (phospholipase C like 2)
- PPM1G (protein phosphatase, Mg2+/Mn2+ dependent 1G)
- PRDM1 (PR/SET domain 1)
- PRSS23 (serine protease 23)
- RALGAPA2 (Ral GTPase activating protein catalytic subunit alpha 2)
- RCAN3 (regulator of calcineurin 3)
- REC8 (REC8 meiotic cohesin complex component)
- RUNX1T1 (RUNX1 partner transcriptional co-repressor 1)
- SCUBE1 (signal peptide, CUB domain and EGF like domain containing 1)
- SEMA6D (semaphorin 6D)
- SEPTIN3 (septin 3)
- SERINC3 (serine incorporator 3)
- SERPINI1 (serpin family I member 1)
- SIRAL1 (SIR2 antiphage like 1)
- SIX1 (SIX homeobox 1)
- SPATA17 (spermatogenesis associated 17)
- SPATA42 (spermatogenesis associated 42)
- SRPRA (SRP receptor subunit alpha)
- STK33 (serine/threonine kinase 33)
- SYT17 (synaptotagmin 17)
- TAFA1 (TAFA chemokine like family member 1)
- TCF12 (transcription factor 12)
- TFEC (transcription factor EC)
- TLE1 (TLE family member 1, transcriptional corepressor)
- TNFAIP6 (TNF alpha induced protein 6)
- TP53INP2 (tumor protein p53 inducible nuclear protein 2)
- UBXN10 (UBX domain protein 10)
- VPS16 (VPS16 core subunit of CORVET and HOPS complexes)
- VWA5B1 (von Willebrand factor A domain containing 5B1)
- WBP4 (WW domain binding protein 4)
- XPNPEP2 (X-prolyl aminopeptidase 2)
- ZBTB20 (zinc finger and BTB domain containing 20)
- ZBTB38 (zinc finger and BTB domain containing 38)
- ZC3H3 (zinc finger CCCH-type containing 3)
- ZEB2 (zinc finger E-box binding homeobox 2)

Set: TAL1::TCF3
